# negative regulation of type B pancreatic cell apoptotic process

Organism: Rattus norvegicus
Source: Gene Ontology annotations
Aspect: biological process
Evidence codes: IDA direct assay; IEA electronic annotation; IMP mutant phenotype; ISO sequence orthology

Any process that stops, prevents or reduces the frequency, rate or extent of type B pancreatic cell apoptotic process.

Genes annotated directly (7):
- Cartpt (CART prepropeptide): involved in, IDA PMID:23250745
- Cast (calpastatin): involved in, ISO
- Neurod1 (neuronal differentiation 1): involved in, ISO
- Ngf (nerve growth factor): involved in, IMP PMID:22926925
- Pdx1 (pancreatic and duodenal homeobox 1): acts upstream of or within, ISO
- Srsf6 (serine and arginine rich splicing factor 6): involved in, IMP PMID:23737756
- Wfs1 (wolframin ER transmembrane glycoprotein): involved in, IEA; ISO

Identifier: GO:2000675
Synonyms: negative regulation of pancreatic B cell apoptosis; negative regulation of pancreatic beta cell apoptosis
Parent terms: is a negative regulation of epithelial cell apoptotic process; is a regulation of type B pancreatic cell apoptotic process
Regulates: negatively regulates type B pancreatic cell apoptotic process
